Gene set: ccnd3
Organism: Homo sapiens
Source: Harmonizome dataset GeneRIF Biological Term Annotations
Set type: biological term
Association: gene-biological term associations from literature-supported statements describing functions of genes
Measurement: association by literature curation
cyclin D3. The protein encoded by this gene belongs to the highly conserved cyclin family, whose members are characterized by a dramatic periodicity in protein abundance through the cell cycle. Cyclins function as regulators of CDK kinases. Different cyclins exhibit distinct expression and degradation patterns which contribute to the temporal coordination of each mitotic event. This cyclin forms a complex with and functions as a regulatory subunit of CDK4 or CDK6, whose activtiy is required for cell cycle G1/S transition. This protein has been shown to interact with and be involved in the phosphorylation of tumor suppressor protein Rb. The CDK4 activity associated with this cyclin was reported to be necessary for cell cycle progression through G2 phase into mitosis after UV radiation. Several transcript variants encoding different isoforms have been found for this gene. [provided by RefSeq, Oct 2008] (NCBI Entrez Gene Database, 896)

Genes (4):
CCND1, CCND3, MCM2, MCM7
